GO term: regulation of hemopoiesis
Species: Mus musculus
Database: Gene Ontology annotations
Description: Any process that modulates the frequency, rate or extent of hemopoiesis.
Identifier: GO:1903706
Synonyms: regulation of blood cell biosynthesis; regulation of blood cell formation; regulation of haemopoiesis; regulation of hematopoiesis
Parent terms: is a regulation of immune system process; is a regulation of cell development; is a regulation of multicellular organismal development
Regulates: regulates hemopoiesis
Child terms with annotated genes: regulation of myeloid cell differentiation (232); regulation of leukocyte differentiation (366); negative regulation of hemopoiesis (126); positive regulation of hemopoiesis (220); regulation of osteoclast development (12)
Aspect: biological process
Further genes annotated only to more specific terms: 438
Evidence codes: IBA biological aspect of ancestor; IDA direct assay; IEA electronic annotation; IMP mutant phenotype; ISO sequence orthology; ISS sequence or structural similarity; NAS non-traceable author statement

Genes annotated directly (14):
- Atg7 (autophagy related 7): involved in, IMP (occurs in erythroid lineage cell; occurs in T cell; occurs in B cell) PMID:20080761
- Brd1 (bromodomain containing 1): involved in, NAS PMID:16387653
- Brpf3 (bromodomain and PHD finger containing, 3): involved in, NAS PMID:16387653
- Gfi1b (growth factor independent 1B): involved in, IBA
- Ing5 (inhibitor of growth family, member 5): involved in, NAS PMID:16387653
- Kat6a (K(lysine) acetyltransferase 6A): involved in, NAS PMID:16387653
- Kat6b (K(lysine) acetyltransferase 6B): involved in, NAS PMID:16387653
- Meaf6 (MYST/Esa1-associated factor 6): involved in, NAS PMID:16387653
- Mpl (Mpl proto-oncogene, thrombopoietin receptor): involved in, ISO
- Mysm1 (myb-like, SWIRM and MPN domains 1): involved in, ISS; IEA; ISO
- Notch2 (notch 2): involved in, IEA
- Ptn (pleiotrophin): involved in, IMP PMID:21791434
- Tcim (transcriptional and immune response regulator): acts upstream of or within, IDA PMID:24937306
- Thpo (thrombopoietin): involved in, IEA; ISO

Complexes and other annotated entities (6):
- MOZ1 histone acetyltransferase complex: involved in, NAS PMID:16387653
- MORF2 histone acetyltransferase complex: involved in, NAS PMID:16387653
- MORF3 histone acetyltransferase complex: involved in, NAS PMID:16387653
- MORF1 histone acetyltransferase complex: involved in, NAS PMID:16387653
- MOZ2 histone acetyltransferase complex: involved in, NAS PMID:16387653
- MOZ3 histone acetyltransferase complex: involved in, NAS PMID:16387653
